GYPA (Homo sapiens): relations recorded in curated interaction databases

GYPA interacts with ACADVL (BioGRID) [PMID 33961781]; ANAPC7 (BioGRID) [PMID 33961781]; ANKRD29 (IntAct/BioGRID) [PMID 32296183]; ARL2 (BioGRID) [PMID 33961781]; ARMH3 (BioGRID) [PMID 33961781]; ATR (IntAct/BioGRID) [PMID 28514442, 33961781]; BCL2L12 (BioGRID) [PMID 33961781]; BZW2 (BioGRID) [PMID 33961781]; CAMK1 (BioGRID) [PMID 33961781]; CAMK4 (BioGRID) [PMID 33961781]; CCNYL1 (BioGRID) [PMID 33961781]; CIP2A (BioGRID) [PMID 33961781]; CKAP5 (BioGRID) [PMID 33961781]; CLASP1 (BioGRID) [PMID 33961781]; CLDN5 (IntAct/BioGRID) [PMID 32296183]; CLDND1 (IntAct/BioGRID) [PMID 28514442]; COG8 (BioGRID) [PMID 33961781]; COMMD9 (BioGRID) [PMID 33961781]; CREB3 (IntAct/BioGRID) [PMID 21516116, 25910212, 31515488]; CXCR6 (BioGRID) [PMID 28514442]; CYP2S1 (BioGRID) [PMID 33961781]; CYRIB (BioGRID) [PMID 33961781]; DCUN1D5 (BioGRID) [PMID 33961781]; DEPDC1 (BioGRID) [PMID 33961781]; DIAPH3 (BioGRID) [PMID 33961781].
GYPA interacts with DNAAF5 (BioGRID) [PMID 33961781]; DNAJC1 (BioGRID) [PMID 33961781]; DNM1 (BioGRID) [PMID 33961781]; DNM1L (BioGRID) [PMID 33961781]; DNM2 (BioGRID) [PMID 33961781]; DNM3 (IntAct/BioGRID) [PMID 28514442, 33961781]; DOCK1 (BioGRID) [PMID 33961781]; DOCK4 (BioGRID) [PMID 33961781]; DSN1 (BioGRID) [PMID 33961781]; DYNC2H1 (BioGRID) [PMID 33961781]; DYNC2LI1 (BioGRID) [PMID 33961781]; EBP (IntAct) [PMID 32296183]; ECPAS (BioGRID) [PMID 33961781]; EEF1A2 (IntAct/BioGRID) [PMID 28514442]; ELOVL4 (IntAct/BioGRID) [PMID 32296183]; ERGIC3 (IntAct/BioGRID) [PMID 32296183]; EVA1A (IntAct/BioGRID) [PMID 32296183]; EWSR1 (IntAct) [PMID 1587806]; EXOC1 (BioGRID) [PMID 33961781]; EXOC2 (BioGRID) [PMID 33961781]; EXOC3 (BioGRID) [PMID 33961781]; EXOC5 (BioGRID) [PMID 33961781]; EXOC6 (BioGRID) [PMID 33961781]; EXOC6B (BioGRID) [PMID 33961781]; EXOC7 (BioGRID) [PMID 33961781].
GYPA interacts with EXOC8 (BioGRID) [PMID 33961781]; FAM114A2 (BioGRID) [PMID 33961781]; FAM209A (IntAct/BioGRID) [PMID 32296183]; FASTKD1 (BioGRID) [PMID 33961781]; FASTKD2 (BioGRID) [PMID 33961781]; FASTKD3 (BioGRID) [PMID 33961781]; FFAR2 (IntAct/BioGRID) [PMID 32296183]; FIGNL1 (BioGRID) [PMID 33961781]; FNDC3A (BioGRID) [PMID 33961781]; FOCAD (BioGRID) [PMID 33961781]; GBF1 (BioGRID) [PMID 33961781]; GLMN (BioGRID) [PMID 33961781]; GOLGA7 (IntAct/BioGRID) [PMID 28514442, 33961781]; GOLT1A (IntAct/BioGRID) [PMID 32296183]; GPRC5D (IntAct/BioGRID) [PMID 32296183]; GPX8 (IntAct/BioGRID) [PMID 32296183]; GSDME (BioGRID) [PMID 33961781]; HEATR3 (BioGRID) [PMID 33961781]; HEATR6 (BioGRID) [PMID 33961781]; HELLS (BioGRID) [PMID 33961781]; HIP1R (BioGRID) [PMID 33961781]; HYKK (BioGRID) [PMID 33961781]; IDH2 (BioGRID) [PMID 33961781]; IFRD1 (BioGRID) [PMID 33961781]; IL10RA (IntAct) [PMID 32296183].
GYPA interacts with INTS2 (BioGRID) [PMID 33961781]; INTS3 (BioGRID) [PMID 33961781]; INTS5 (BioGRID) [PMID 33961781]; IQCB1 (BioGRID) [PMID 33961781]; KEAP1 (IntAct/BioGRID) [PMID 25416956, 25910212, 31515488, 32296183]; KIF14 (BioGRID) [PMID 33961781]; KNTC1 (BioGRID) [PMID 33961781]; LAPTM5 (IntAct/BioGRID) [PMID 32296183]; LRBA (BioGRID) [PMID 33961781]; MAP2K7 (BioGRID) [PMID 33961781]; METTL16 (BioGRID) [PMID 33961781]; MFN2 (BioGRID) [PMID 33961781]; MIGA1 (BioGRID) [PMID 33961781]; MIS12 (BioGRID) [PMID 33961781]; MPO (IntAct) [PMID 26714302]; MPZL1 (BioGRID) [PMID 33961781]; MTOR (BioGRID) [PMID 33961781]; NAPG (BioGRID) [PMID 33961781]; NCAPD2 (BioGRID) [PMID 33961781]; NCDN (BioGRID) [PMID 33961781]; NEK6 (BioGRID) [PMID 33961781]; NELFB (BioGRID) [PMID 33961781]; NEMF (IntAct/BioGRID) [PMID 28514442]; NF1 (BioGRID) [PMID 33961781]; NLRX1 (BioGRID) [PMID 33961781].
GYPA interacts with NOP9 (BioGRID) [PMID 33961781]; NR2F2 (BioGRID) [PMID 33961781]; NUS1 (BioGRID) [PMID 33961781]; OPA3 (BioGRID) [PMID 33961781]; ORC5 (BioGRID) [PMID 33961781]; PDS5A (BioGRID) [PMID 33961781]; PDS5B (BioGRID) [PMID 33961781]; PDSS1 (BioGRID) [PMID 33961781]; PDZK1IP1 (IntAct/BioGRID) [PMID 32296183]; PIK3C3 (BioGRID) [PMID 33961781]; PLAA (BioGRID) [PMID 33961781]; PRMT9 (BioGRID) [PMID 33961781]; PRORP (BioGRID) [PMID 33961781]; PWP2 (BioGRID) [PMID 33961781]; RABGAP1 (BioGRID) [PMID 33961781]; RABGAP1L (BioGRID) [PMID 33961781]; RB1 (BioGRID) [PMID 33961781]; RRP1 (BioGRID) [PMID 33961781]; RUFY1 (BioGRID) [PMID 33961781]; RUFY2 (BioGRID) [PMID 33961781]; SAAL1 (BioGRID) [PMID 33961781]; SAR1A (IntAct/BioGRID) [PMID 32296183]; SARM1 (BioGRID) [PMID 33961781]; SCFD2 (BioGRID) [PMID 33961781]; SESN2 (BioGRID) [PMID 33961781].
GYPA interacts with SETX (BioGRID) [PMID 33961781]; SGTA (IntAct/BioGRID) [PMID 25416956, 25910212, 32296183]; SGTB (IntAct/BioGRID) [PMID 32296183]; SLC10A6 (IntAct/BioGRID) [PMID 32296183]; SLC22A18 (IntAct/BioGRID) [PMID 28514442, 33961781]; SLC2A1 (IntAct) [PMID 23219802]; SLC4A1 (IntAct) [PMID 19438409, 23219802]; SMG1 (BioGRID) [PMID 33961781]; STAG2 (BioGRID) [PMID 33961781]; STAT1 (BioGRID) [PMID 33961781]; STAT2 (IntAct/BioGRID) [PMID 28514442, 33961781]; STAT3 (BioGRID) [PMID 33961781]; STK39 (BioGRID) [PMID 33961781]; STOM (IntAct) [PMID 23219802]; SYMPK (BioGRID) [PMID 33961781]; TARBP1 (BioGRID) [PMID 33961781]; TBC1D22B (BioGRID) [PMID 33961781]; TBCD (BioGRID) [PMID 33961781]; TBRG4 (BioGRID) [PMID 33961781]; TCAF2 (IntAct/BioGRID) [PMID 28514442, 33961781]; THADA (BioGRID) [PMID 33961781]; TIMELESS (BioGRID) [PMID 33961781]; TKFC (BioGRID) [PMID 33961781]; TLCD4 (IntAct/BioGRID) [PMID 32296183]; TMBIM6 (IntAct/BioGRID) [PMID 32296183].
GYPA interacts with TMEM14B (IntAct/BioGRID) [PMID 32296183]; TMEM154 (IntAct/BioGRID) [PMID 32296183]; TMEM160 (BioGRID) [PMID 33961781]; TMEM183A (BioGRID) [PMID 33961781]; TMEM192 (IntAct/BioGRID) [PMID 28514442, 33961781]; TMEM237 (IntAct/BioGRID) [PMID 32296183]; TMEM31 (BioGRID) [PMID 32296183]; TNPO1 (BioGRID) [PMID 33961781]; TNPO2 (BioGRID) [PMID 33961781]; TNPO3 (BioGRID) [PMID 33961781]; TSC2 (BioGRID) [PMID 33961781]; TTC39A (BioGRID) [PMID 33961781]; TTI1 (BioGRID) [PMID 33961781]; TTI2 (BioGRID) [PMID 33961781]; TUBGCP3 (BioGRID) [PMID 33961781]; UBE3C (BioGRID) [PMID 33961781]; UBE4A (BioGRID) [PMID 33961781]; UCKL1 (BioGRID) [PMID 33961781]; UFL1 (BioGRID) [PMID 33961781]; URB2 (BioGRID) [PMID 33961781]; USP22 (BioGRID) [PMID 33961781]; USP24 (BioGRID) [PMID 33961781]; UTP20 (BioGRID) [PMID 33961781]; UTP6 (BioGRID) [PMID 33961781]; VPS8 (BioGRID) [PMID 33961781].
GYPA interacts with XPO4 (BioGRID) [PMID 33961781]; XPO6 (BioGRID) [PMID 33961781]; XPO7 (BioGRID) [PMID 33961781]; ZDHHC5 (BioGRID) [PMID 33961781]; ZNF292 (BioGRID) [PMID 33961781]; ZWILCH (BioGRID) [PMID 33961781].